Organism: Mus musculus
Source: Mouse Genome Informatics, Mammalian Phenotype annotations of single-gene genotypes

Genes whose perturbation gives this phenotype (2):
- Ntf3 (neurotrophin 3): Ntf3<tm1Jae>/Ntf3<tm1Jae> PMID:7514502
- Etv1 (ets variant 1): Etv1<tm1Tmj>/Etv1<tm1Tmj> PMID:11891988; Etv1<tm2Tmj>/Etv1<tm2Tmj> PMID:11891988

Phenotype: absent golgi tendon organ
missing sensory organ in muscle that is involved in regulating muscle tension
Identifier: MP:0001000
Synonyms: absent neurotendinous organ; absent neurotendinous spindle
Parent terms: is a abnormal golgi tendon organ morphology
